Organism: Homo sapiens
Source: CellMarker 2.0
Tissue: Choroid
Condition: normal

Marker genes (4):
- NCAM1 (neural cell adhesion molecule 1): experiment (PMID 31712411)
- L1CAM (L1 cell adhesion molecule): experiment (PMID 31712411)
- NGFR (nerve growth factor receptor): experiment (PMID 31712411)
- SCN7A (sodium voltage-gated channel alpha subunit 7): experiment (PMID 31712411)

Cell type: Nonmyelinating schwann cell, Choroid
Papers: Single-cell transcriptomics of the human retinal pigment epithelium and choroid in health and macular degeneration. Proceedings of the National Academy of Sciences of the United States of America 2019 (PMID 31712411)
